Gene set: MAF 26560356 Chip-Seq TH2 Human
Species: Homo sapiens
Database: Enrichr library ChEA 2022
Study: PMID:26560356
Set type: target genes near binding peaks of a transcription factor in ChIP experiments
Resource: https://maayanlab.cloud/chea3/

Genes (1627):
A1BG, AAMP, ABCB10, ABCC1, ABCD3, ABHD1, ABHD14A, ABTB2, ACAA1, ACAP3, ACBD3, ACD, ACOT4, ACOT7, ACP6, ACSL5, ACTB, ACTG1, ACTN1, ACTR3, ADAM15, ADAM8, ADAMTS1, ADAMTS6, ADAR,
ADAT1, ADCY3, ADCY4, ADD3, ADIG, ADPRHL1, AEN, AGBL2, AGER, AGMAT, AGTRAP, AHCTF1, AHDC1, AHNAK, AK2, AKAP11, AKIRIN1, AKR1A1, AKR7A2, AKT1, ALCAM, ALDH18A1, ALKBH6, ALOX12, ALOX15,
ALOXE3, AMBRA1, AMN1, AMPD3, ANAPC7, ANGEL2, ANGPTL4, ANKAR, ANKFY1, ANKLE1, ANKRD11, ANKRD13B, ANKRD13C, ANKRD13D, ANKRD23, ANKRD33, ANKRD34A, ANKRD37, ANKRD42, ANP32A, ANP32B, ANP32E, ANXA11, ANXA2, ANXA6,
AOC2, AOC3, AP1G2, AP3M2, AP3S2, AP4B1, AP4E1, APBA2, APBB1IP, APEH, APEX1, APH1A, APOBEC3F, APP, APRT, ARAP2, ARCN1, ARFGEF2, ARHGAP11B, ARHGAP21, ARHGAP30, ARHGAP33, ARHGEF1, ARID1A, ARID2,
ARID4B, ARID5B, ARL5C, ARL6IP1, ARL6IP4, ARL6IP5, ARL8A, ARMC5, ARPC5, ARRB1, ARRB2, ARTN, ASAP3, ASB16, ASB2, ASF1A, ATAD3A, ATAD3B, ATE1, ATF3, ATF4, ATL3, ATMIN, ATP10A, ATP11A,
ATP11B, ATP13A2, ATP2A1, ATP2B4, ATP6V0A2, ATP6V0B, ATP8B2, ATRIP, ATXN2, ATXN7L2, ATXN7L3, AUH, AURKAIP1, AVIL, AVPR2, AXIN2, B3GAT3, B3GNT4, B4GALT1, B4GALT3, BAIAP2, BAZ1A, BAZ2A, BCAN, BCAT2,
BCKDK, BCL2, BCL2L12, BCL6B, BCL9, BCL9L, BCOR, BEST4, BFAR, BGLAP, BHLHA15, BHLHA9, BIRC2, BMF, BMP8A, BNIP3, BOLA1, BTBD19, BTBD8, C1QTNF4, C1QTNF9, C4BPB, CA6, CAB39, CACNA1S,
CACYBP, CAD, CALCB, CALHM2, CALM1, CAMK2G, CAMSAP1, CAMTA1, CAP1, CAPRIN2, CAPZB, CARNS1, CASP8, CASP9, CBX4, CC2D1B, CCDC24, CCDC28B, CCDC6, CCDC69, CCDC85B, CCDC85C, CCDC88B, CCDC88C, CCDC90B,
CCL3, CCND2, CCNE1, CCNF, CCNJ, CCNY, CCR10, CD151, CD2, CD226, CD247, CD248, CD300A, CD3D, CD3E, CD3G, CD4, CD40LG, CD44, CD48, CD5, CD52, CD7, CD70, CD72,
CD81, CDC14A, CDC20, CDC25B, CDC42, CDC42EP2, CDC42EP4, CDC42SE1, CDC50B, CDCA8, CDK11A, CDK12, CDK4, CDK5R1, CDK6, CDKL4, CDKN2C, CEMP1, CEND1, CENPF, CENPI, CEP170, CEP350, CEP55, CEP68,
CHAC1, CHAD, CHADL, CHCHD1, CHD4, CHID1, CHRM3, CHRNB1, CHRNG, CHST11, CHUK, CIC, CIMAP1A, CIMIP2A, CIRBP, CISD3, CITED4, CKB, CKS1B, CLCN7, CLDND2, CLEC11A, CLEC2D, CLIC4, CLK3,
CLSPN, CLSTN1, CMPK1, CMTM1, CNN3, CNNM3, CNP, CNR2, COG1, COL14A1, COL16A1, COL7A1, COPB1, COQ7, CORO6, CORT, COX18, COXFA4L2, CPT1A, CPT1B, CPT1C, CPT2, CREB1, CREBL2, CREBZF,
CRLS1, CROCC, CRY2, CRYBA1, CRYZ, CSGALNACT2, CSK, CSRNP2, CSTA, CTBS, CTDP1, CTDSPL2, CTF1, CTH, CTLA4, CTNNBIP1, CTSC, CTSK, CUL5, CXCR4, CXCR5, CXXC1, CYB5R5, CYP20A1, CYP27B1,
CYP2D6, CYP46A1, CYP4V2, CYTH4, DAZAP1, DBN1, DBNDD2, DCAF5, DCDC2B, DCLRE1A, DDA1, DDB2, DDI2, DDIT3, DDIT4, DDN, DDT, DDTL, DEAF1, DEDD, DEFB132, DENND1B, DENND2D, DENND4B, DENND5A,
DEPDC1, DFFA, DFFB, DGCR8, DHDDS, DHRS3, DHRS4L2, DHX16, DHX35, DHX9, DIABLO, DIXDC1, DLL1, DMAP1, DNAH10, DNAJB4, DNAJC16, DNAJC5, DNAJC7, DNAJC8, DNAJC9, DNM3, DOCK7, DOCK9, DPH2,
DPP3, DPP4, DPY19L1, DPYD, DPYSL2, DR1, DRC8, DRD4, DTX3, DUSP12, DUSP16, DUSP28, DUSP5, DUT, DVL1, DYNLL2, DYRK3, E2F1, E2F2, E2F8, ECE1, EDARADD, EDF1, EEA1, EEF2,
EFCAB8, EFEMP2, EFNA4, EGFL8, EGR2, EHBP1, EHBP1L1, EHD1, EHD4, EID2B, EIF2S2, EIF3G, EIF3I, EIF4B, EIF4G2, EIF4G3, ELAVL3, ELK1, ELK4, ELOF1, ELOVL6, EMG1, EML3, EML4, ENO1,
ENO3, ENSA, EPB41, EPHX3, EPN2, EPS8L2, ERMAP, ERRFI1, ESRP2, ETHE1, ETNK1, ETS1, ETV3, EVI2B, EXOSC10, EXOSC6, EYA3, F8, FAABTP, FABP3, FADD, FAM111A, FAM153A, FAM156A, FAM167B,
FAM180B, FAM184A, FAM43A, FAM53A, FAM76A, FANK1, FAS, FASN, FASTK, FASTKD5, FBRSL1, FBXL15, FBXL22, FBXO11, FBXO34, FBXO6, FBXW11, FBXW5, FCGBP, FDPS, FERMT3, FES, FGF18, FGFBP3, FHAD1,
FHOD1, FICD, FIGNL2, FKBP4, FLAD1, FLT1, FLT3LG, FMO4, FMO5, FNBP1L, FOSL2, FOXB1, FOXD2, FOXJ1, FOXJ3, FOXK1, FOXN3, FOXO1, FOXRED2, FRAT1, FTH1, FTL, FUBP1, FUCA1, FURIN,
FUT7, FZD8, G0S2, GABARAP, GABARAPL2, GABPB2, GADD45B, GADD45G, GADD45GIP1, GAK, GALE, GALM, GALNT6, GAPDH, GATAD2B, GBP2, GBP3, GBP5, GDF11, GDI2, GGPS1, GGT5, GHDC, GHITM, GIPC2,
GIT2, GJC2, GLI1, GLUL, GMEB1, GNA15, GNAI2, GNAI3, GNAQ, GNB1, GNB2, GNG3, GNL2, GOLGA8G, GORASP2, GPBP1L1, GPD1, GPD2, GPN2, GPR132, GPR137, GPR146, GPR148, GPR152, GPR162,
GPR171, GPR183, GPR3, GPRIN3, GPS2, GPT, GPT2, GPX3, GPX4, GRIN2D, GSG1, GSTM3, GTF2A1, GTF2A2, GTF2IRD1, GTPBP2, GYPC, GZF1, GZMM, H6PD, HAGH, HAX1, HBQ1, HCFC1, HCN3,
HDAC1, HDAC4, HDDC3, HECA, HELB, HEPN1, HERC4, HES4, HES7, HEXIM1, HEXIM2, HFM1, HHAT, HIC1, HIPK3, HIRIP3, HIVEP1, HIVEP3, HK1, HK3, HKDC1, HLA-C, HMGB1, HMGCL, HMGN4,
HNRNPR, HNRNPUL2, HOMER2, HOXC4, HP1BP3, HPCAL1, HRAS, HSD17B14, HSF4, HSPA1B, HUWE1, HYAL2, HYI, HYLS1, IAH1, ICAM5, ID3, IDH3A, IFFO2, IFI16, IFI35, IFI44, IFI6, IFIT3, IFITM1,
IFITM5, IGF1, IGF1R, IGSF9B, IL16, IL21R, IL24, IL27RA, IL2RA, IL4I1, IL6R, ILF2, ILK, IMPDH2, ING5, INHBC, INHBE, INO80C, INPPL1, INSIG2, INSRR, INTS3, IPO13, IPO9, IQCC,
IRF2BP2, IRF7, IRS2, IRX5, ISG15, ISY1, ITGA10, ITGA5, ITGAL, ITGB7, ITPKB, JAK3, JMJD1C, JMY, JOSD1, JOSD2, JSRP1, JTB, JUN, KAT5, KATNB1, KAZALD1, KBTBD7, KCMF1, KCNA3,
KCNA6, KCNAB2, KCNC3, KCNC4, KCNK7, KCNMB4, KCNQ1, KDM1A, KDM2A, KDM4B, KDM5B, KDM6B, KIAA0753, KIAA2013, KIF14, KIF1B, KIF21B, KLF1, KLF12, KLF13, KLHDC2, KLHDC9, KLHL12, KLHL15, KLHL17,
KLHL2, KLHL21, KLHL35, KPNA6, KPTN, KTI12, LAG3, LAGE3, LAP3, LAPTM5, LARP1B, LCK, LCP1, LCT, LDHA, LDHC, LDLRAP1, LENEP, LENG1, LENG9, LFNG, LGTN, LIF, LIMD1, LIMD2,
LIPT2, LITAF, LMO7, LMTK3, LNX2, LOC728743, LONRF1, LOXL1, LPAR2, LPAR5, LPIN1, LPIN2, LRP2, LRP8, LRRC20, LRRC41, LRRC47, LRRC69, LRRC8C, LSM10, LSM12, LSP1, LST1, LTB4R2, LUZP1,
LY6G5C, LY9, LYL1, LYPD3, LYSMD2, LYST, LZTS2, MAFF, MAGI3, MAGOH, MAL, MAMDC4, MAML2, MAN1A2, MAN1C1, MAN2A2, MAN2B1, MANF, MAP1LC3A, MAP1LC3B, MAP2K5, MAP3K10, MAP3K11, MAP3K14, MAP3K5,
MAP3K6, MAP3K9, MAP4K4, MAPK3, MAPK8IP1, MAPKAPK2, MARCKSL1, MARK4, MAST2, MAZ, MBP, MC1R, MCFD2, MCL1, MDFIC, MDK, MDM4, MEAF6, MECR, MED1, MED15, MED16, MED18, MED19, MED26,
MEF2D, MEI1, MEIG1, METRN, MEX3C, MFAP4, MFN2, MFNG, MGA, MGAT4B, MGST3, MIA, MIB1, MIB2, MICA, MIDN, MIER1, MIIP, MKNK1, MKRN1, MLLT10, MLLT6, MLST8, MMP23B, MMP25,
MNT, MPHOSPH9, MPZL3, MRPL20, MRPL23, MRPL39, MRPL51, MRPL9, MRPS26, MRTO4, MSI2, MSL2, MSRB2, MST1, MSTO1, MTA2, MTF1, MTHFR, MTM1, MTOR, MTPAP, MTR, MTX1, MUC1, MUL1,
MUTYH, MXI1, MXRA8, MYCBP, MYCBP2, MYL12A, MYO1A, MYO1F, N4BP1, N4BP2L2, NAA20, NADK, NADSYN1, NANOS1, NANS, NAP1L1, NASP, NAT9, NBL1, NBPF1, NBPF15, NCAPH, NCDN, NCKAP1L, NCOA1,
NDST2, NDUFS3, NECAP2, NEGR1, NEIL1, NEK7, NFATC4, NFIC, NFIL3, NFKBIA, NFS1, NHP2, NIPAL3, NIT1, NKPD1, NLK, NLRC3, NLRC5, NLRP6, NLRX1, NMT2, NOC2L, NOD2, NOP14, NOTCH2,
NOXO1, NPAS2, NPAS4, NPEPPS, NPHP3, NPHP4, NPL, NPPA, NPRL2, NR1D1, NR2F6, NR4A2, NRGN, NRN1, NRN1L, NRTN, NSMCE1, NSUN4, NSUN6, NT5C, NT5C2, NT5DC2, NT5M, NTN3, NTRK1,
NUCKS1, NUDT14, NUDT16L1, NUDT17, NUDT8, NUFIP2, NUP133, NUP160, NUP210L, OAS3, OAZ1, OLFML3, OSBP, OSCP1, OSGEPL1, OTUB2, OTUD3, OVCA2, P2RX2, P2RX4, P4HA1, PABPC4, PABPN1, PAF1, PAFAH2,
PAIP2, PAK2, PANK1, PANK4, PAQR6, PARK7, PARP11, PARP4, PARP6, PARS2, PATL1, PATL2, PATZ1, PBX2, PBXIP1, PCBP2, PCGF1, PCSK7, PDCD1, PDCD6, PDE2A, PDE3B, PDE4A, PDIK1L, PDLIM2,
PDP2, PDPR, PDXP, PEF1, PEG10, PER1, PEX10, PEX12, PEX14, PEX19, PEX2, PFDN2, PFKFB3, PFKL, PFKP, PGAM1, PGBD1, PHF21A, PHF23, PHIP, PHLDB1, PHTF1, PHYH, PI4KB, PIAS3,
PIGM, PIGV, PIGW, PIK3CD, PIK3R3, PILRA, PIM3, PINK1, PIP5K1A, PKIG, PKMYT1, PKN3, PLAU, PLD6, PLEC, PLEKHF1, PLEKHG5, PLEKHG7, PLEKHM2, PLEKHN1, PLEKHO1, PLK3, PLTP, PLXDC1, PLXNC1,
PMF1, PNPLA2, PNRC2, POFUT4, POGK, POLD4, POLG2, POLR2D, POLR2J, POLR2J3, POU2F1, PPFIBP2, PPIAL4A, PPIAL4C, PPIAL4D, PPIAL4E, PPIAL4G, PPIF, PPIH, PPM1M, PPM1N, PPP1CA, PPP1R12C, PPP1R14B, PPP1R15A,
PPP1R3E, PPP1R8, PPP1R9B, PPP2R2A, PPP2R5C, PPP3CC, PPTC7, PRDM2, PRDM7, PRDX1, PRDX3, PRKACB, PRKCQ, PRMT6, PRPF38B, PRPF40B, PRPSAP2, PRRT2, PRSS53, PSD4, PSMA4, PSMA5, PSMB10, PSMB4, PSMD4,
PSME1, PSRC1, PSTK, PTBP2, PTCH1, PTGER2, PTGES3, PTGFRN, PTMS, PTOV1, PTP4A2, PTPN12, PTPN6, PTPN7, PTPRE, PUM1, PURB, PUS1, PUS3, PUSL1, PXK, PYCR1, PYCR2, PYGO2, PYROXD2,
QTGAL, RAB11FIP1, RAB19, RAB25, RAB27A, RAB35, RAB40C, RAB43, RAB8B, RABGGTB, RABIF, RAC2, RAC3, RAI1, RALGPS2, RAP1A, RAP2A, RAPGEFL1, RARG, RASGRF2, RASGRP2, RASGRP3, RBM15, RBM17, RBM34,
RBM4B, RBM8A, RBP5, RBPJ, RCC2, RCCD1, RCOR1, RDH5, REC8, REEP3, REM2, REPIN1, RER1, RERE, RFPL2, RFWD3, RFX7, RGPD6, RHBDL1, RHOC, RIMBP3, RIMKLA, RIMS2, RIMS3, RLF,
RNASEH2B, RNASEH2C, RNASEL, RND2, RNF126, RNF144A, RNF166, RNF169, RNF187, RNF19B, RNF207, RNF213, RNF222, RNF44, RNLS, RPA2, RPF1, RPL11, RPL22, RPL27, RPL27A, RPL36, RPL41, RPL5, RPLP1,
RPP25, RPS15, RPS18, RPS21, RPS25, RPS26, RPS27, RPS5, RPS6KA1, RPS6KC1, RRAGA, RRAGC, RSAD1, RSBN1, RSPH6A, RTN3, RUFY2, RUMY1, RUMY2, RUMY4, RUNX3, RUSC1, RXFP4, S100A10, S100A11,
S100A5, S100A6, S100PBP, S1PR1, SAMD1, SAMD13, SAT1, SCD, SCFD1, SCN1B, SCN4B, SCYL3, SDCCAG8, SDF4, SDHB, SEC24C, SEC61G, SELL, SELPLG, SEMA4A, SEMA6C, SEPHS1, SEPHS2, SERGEF, SERINC4,
SERPINH1, SESN2, SESN3, SETD6, SF1, SF3A3, SFMBT2, SFN, SFXN3, SFXN4, SGMS1, SH2D5, SH3BGRL3, SH3BP5L, SHC4, SHCBP1, SHF, SHISA2, SHMT2, SIGIRR, SIN3A, SIPA1, SIRPB1, SIRT7, SKI,
SLA, SLAMF1, SLAMF6, SLC10A5, SLC11A2, SLC13A3, SLC15A3, SLC16A1, SLC16A3, SLC17A9, SLC19A2, SLC23A1, SLC23A3, SLC25A10, SLC25A22, SLC25A28, SLC25A30, SLC25A33, SLC25A35, SLC25A44, SLC2A1, SLC2A3, SLC30A1, SLC35C1, SLC35D1,
SLC35E4, SLC37A4, SLC38A1, SLC38A10, SLC38A5, SLC39A1, SLC39A10, SLC39A2, SLC41A1, SLC43A3, SLC46A1, SLC4A9, SLC6A9, SLC7A1, SLC7A5, SLC9A1, SLFN12, SLFNL1, SMAD2, SMAD6, SMARCA2, SMARCC2, SMG5, SMG7, SMTNL1,
SMYD4, SNAPIN, SNF8, SNRPE, SNRPN, SNTB1, SNUPN, SNX15, SNX20, SNX33, SOCS2, SORL1, SORT1, SOX15, SP3, SPDYE2, SPEN, SPHK1, SPN, SPNS1, SPON2, SPRN, SPRY4, SPSB1, SPTBN1,
SRA1, SREBF2, SRGN, SRM, SRP72, SRP9, SRPK1, SRRD, SRRM1, SS18L1, SSBP3, SSU72, SSX2IP, ST3GAL1, ST6GALNAC3, ST7L, STAB1, STAC3, STAM, STAMBPL1, STARD10, STARD5, STAT1, STAT5A, STAU1,
STC2, STK17B, STK32C, STK40, STMN1, STX12, STXBP3, SULT1A1, SULT1A3, SUOX, SUV39H2, SVIL, SYCE2, SYCP2, SYCP3, SYF2, SYNGR3, SYPL1, SYT11, SYTL1, SYVN1, TACC3, TAF12, TAF7, TAF8,
TAGLN, TAGLN2, TARBP1, TARDBP, TARS2, TAS1R3, TATDN3, TBC1D10A, TBXA2R, TCEA3, TCF3, TCHH, TDG, TDRD3, TEAD1, TESK2, TFDP1, TGFBR2, TGIF2, THAP3, THBS3, THNSL1, THRAP3, THRSP, THY1,
THYN1, TIAL1, TIGD3, TIMM22, TIPE2, TIPRL, TK2, TLE1, TLL2, TLR5, TLX2, TM2D3, TM7SF2, TMCO1, TMCO4, TMEM109, TMEM115, TMEM121, TMEM126B, TMEM129, TMEM132A, TMEM134, TMEM150A, TMEM190, TMEM201,
TMEM204, TMEM45B, TMEM50A, TMEM52, TMEM63A, TMEM86A, TMEM86B, TMEM95, TMEM9B, TMOD4, TMTC4, TNFRSF12A, TNFRSF13C, TNFRSF14, TNFRSF18, TNFRSF1B, TNFRSF25, TNFRSF4, TNFRSF9, TNKS2, TNNT3, TOMM20, TOR1A, TP53INP1, TP53TG3,
TPM3, TPM4, TPRG1L, TRA2B, TRAF3IP3, TRAF5, TRAPPC10, TRAPPC3, TRAPPC4, TRDMT1, TREX1, TRIM16, TRIM17, TRIM22, TRIM3, TRIM45, TRIM47, TRIM69, TRIM73, TRIM8, TRIM9, TRIP10, TRIT1, TRMT112, TRPT1,
TSEN54, TSHZ2, TSLIG1, TSR1, TSSC4, TSSK3, TSSK4, TTC13, TTC22, TTC9, TTF2, TTLL3, TTLL7, TUBA1C, TULP3, TUT1, TWF2, TXLNA, TXNIP, TXNRD1, TYSND1, UAP1, UBA52, UBC, UBE2D3,
UBE2F, UBE2G1, UBE2I, UBE2J2, UBIAD1, UBR4, UBXN1, UBXN6, UCN2, UCP2, ULK1, ULK3, UNC119, UNC13D, UNC45A, UPP1, UQCRHL, UQCRQ, USE1, USP1, USP3, USP34, USP47, USP6NL, USP7,
VAMP1, VAMP2, VAMP4, VANGL1, VARS2, VASP, VDR, VPS29, VPS37B, VPS45, VSIG10, WARS2, WBP1, WBP4, WDR24, WDR26, WDR5B, WDR74, WDR89, WDR90, WDTC1, WEE1, WHAMM, WNT1, WNT11,
WNT8A, WSB2, XKR8, XPO1, XPR1, XRN2, YBX1, YES1, YY1, ZBP1, ZBTB11, ZBTB17, ZBTB32, ZBTB37, ZBTB40, ZBTB44, ZBTB48, ZBTB7A, ZBTB7B, ZC3H12A, ZC3H12D, ZC3H7A, ZCCHC14, ZCCHC17, ZCCHC2,
ZCCHC24, ZCCHC8, ZDHHC18, ZDHHC2, ZDHHC24, ZDHHC5, ZFP36, ZFP36L1, ZHX2, ZMPSTE24, ZMYM2, ZMYM6, ZMYND11, ZMYND8, ZNF124, ZNF143, ZNF236, ZNF263, ZNF267, ZNF281, ZNF337, ZNF362, ZNF37A, ZNF407, ZNF433,
ZNF467, ZNF48, ZNF496, ZNF512B, ZNF513, ZNF516, ZNF518A, ZNF550, ZNF558, ZNF563, ZNF567, ZNF623, ZNF628, ZNF644, ZNF687, ZNF692, ZNF771, ZNF775, ZNF835, ZNF93, ZNHIT6, ZPBP2, ZRANB2, ZSCAN2, ZSWIM5,
ZYG11B, ZZZ3
